# PMC3145766-pone.0022856.s007.xlsx-Down-reg-overrep-bp-BINGO-Unnamed 57

Organism: Homo sapiens
Source: Enrichr library Rummagene signatures
Set type: gene sets mined from supplementary tables of open-access papers
Resource: https://rummagene.com/

Labelled down (10):
- ECD (ecdysoneless cell cycle regulator)
- GRPR (gastrin releasing peptide receptor)
- KRT8 (keratin 8)
- PKP2 (plakophilin 2)
- PRKDC (protein kinase, DNA-activated, catalytic subunit)
- PRODH (proline dehydrogenase 1)
- S100A9 (S100 calcium binding protein A9)
- SLC49A4 (solute carrier family 49 member 4)
- SYNE2 (spectrin repeat containing nuclear envelope protein 2)
- TK1 (thymidine kinase 1)

Study: PMC3145766
